# plasminogen activation

Organism: Mus musculus
Source: Gene Ontology annotations
Aspect: biological process
Evidence codes: IBA biological aspect of ancestor; IDA direct assay; IEA electronic annotation; IMP mutant phenotype; ISO sequence orthology

The process in which inactive plasminogen is processed to active plasmin. This process includes cleavage at an internal Arg-Val site to form an N-terminal A-chain and C-terminal B-chain held together by a disulfide bond, and can include further proteolytic cleavage events to remove the preactivation peptide.

Genes annotated directly (9):
- Fgg (fibrinogen gamma chain): involved in, ISO
- H2bc1 (H2B clustered histone 1): acts upstream of or within, IMP PMID:17690254
- Dhcr24 (24-dehydrocholesterol reductase): acts upstream of or within, IMP (occurs in brain; has input Plg) PMID:16407971
- Plau (plasminogen activator, urokinase): involved in, IBA; IEA; ISO
- F11 (coagulation factor XI): involved in, IBA; IEA; ISO
- Fga (fibrinogen alpha chain): involved in, ISO
- Tmprss9 (transmembrane protease, serine 9): acts upstream of or within, IDA PMID:16872279 | involved in, IBA
- Plat (plasminogen activator, tissue): involved in, IEA; IBA; ISO
- Klkb1 (kallikrein B, plasma 1): involved in, IBA; IEA; ISO

Genes annotated directly: involved in, IEA; ISO (4):
- Apoh (apolipoprotein H)
- Fgb (fibrinogen beta chain)
- Pgk1 (phosphoglycerate kinase 1)
- Plaur (plasminogen activator, urokinase receptor)

Identifier: GO:0031639
Synonyms: cleavage of plasminogen to plasmin
Parent terms: is a zymogen activation
